Gene list: positive regulation of meiotic cell cycle phase transition (GO:1901995)
Species: Caenorhabditis elegans
Database: WormEnrichr library Coexpression Predicted GO Biological Process 2018
Set type: genes predicted for the term from their co-expression with genes already linked to it

Genes (59):
- act-2 (Actin-2)
- air-1 (Aurora kinase)
- ani-1 (Anillin-like protein 1)
- ari-1.4 (Ariadne domain-containing protein;RBR-type E3 ubiquitin transferase)
- bub-3 (Mitotic checkpoint protein bub-3)
- cdk-1 (Cyclin-dependent kinase 1)
- cdl-1 (Histone RNA hairpin-binding protein)
- ced-9 (Apoptosis regulator ced-9)
- cyb-1 (G2/mitotic-specific cyclin-B1)
- cyk-4 (Rac GTPase-activating protein 1)
- dscc-1 (Sister chromatid cohesion protein DCC1)
- dsh-2 (DiSHevelled related)
- efl-1 (E2F/DP family winged-helix DNA-binding domain-containing protein)
- ergo-1 (Piwi domain-containing protein;Piwi-like protein ergo-1)
- fzy-1 (WD repeat-containing protein fzy-1)
- gld-3 (Defective in germ line development protein 3)
- hcp-1 (HoloCentric chromosome binding Protein)
- hsr-9 (Protein hsr-9)
- icp-1 (Inner centromere protein ARK-binding domain-containing protein)
- ifet-1 (Translational repressor ifet-1)
- isw-1 (Chromatin-remodeling complex ATPase chain isw-1)
- lex-1 (Tat-binding homolog 7)
- lin-53 (putative histone-binding protein lin-53)
- lin-54 (CRC domain-containing protein;Protein lin-54)
- mcm-10 (Protein MCM10 homolog)
- mcm-4 (DNA replication licensing factor mcm-4)
- mcm-7 (DNA replication licensing factor MCM7)
- meg-1 (Protein meg-1)
- meg-2 (Protein meg-2)
- meg-3 (uncharacterized protein)
- mex-5 (Zinc finger protein mex-5)
- nasp-2 (Tetratricopeptide SHNi-TPR domain-containing protein)
- npp-10 (Nuclear pore complex protein Nup98)
- npp-5 (Nuclear pore complex protein 5)
- npp-8 (Nucleoporin Nup133/Nup155-like C-terminal domain-containing protein;Nucleoporin Nup133/Nup155-like N-terminal domain-containing protein;Nucleoporin_N domain-containing protein)
- pcn-1 (Proliferating cell nuclear antigen)
- pig-1 (Maternal embryonic leucine zipper kinase)
- plk-1 (Serine/threonine-protein kinase plk-1)
- pold-1 (DNA polymerase delta catalytic subunit)
- rad-51 (DNA repair protein RAD51 homolog)
- ran-1 (GTP-binding nuclear protein ran-1)
- rnr-1 (Ribonucleoside-diphosphate reductase large subunit)
- scc-1 (Sister chromatid cohesion protein 1)
- skp-1 (mammalian SKIP (Ski interacting protein) homolog)
- spt-16 (FACT complex subunit spt-16)
- srgp-1 (Rho-GAP domain-containing protein)
- sun-1 (Sun domain-containing protein 1)
- swsn-2.2 (SWI/SNF chromatin-remodeling accessory subunit 2)
- T19H12.2 (Acidic leucine-rich nuclear phosphoprotein 32-related protein 2)
- tba-1 (Tubulin alpha chain)
- tba-2 (Tubulin alpha-2 chain)
- tlk-1 (Protein kinase domain-containing protein;Serine/threonine-protein kinase tousled-like 1)
- top-2 (DNA topoisomerase 2 top-2)
- ubq-1 (Ubiquitin-related)
- ulp-2 (Ubiquitin-like protease 2;Ubiquitin-like protease family profile domain-containing protein)
- wdr-5.1 (WD repeat-containing protein wdr-5.1)
- wee-1.3 (Membrane-associated tyrosine- and threonine-specific cdc2-inhibitory kinase wee-1.3)
- zen-4 (Kinesin-like protein)
- zyg-12 (Zygote defective protein 12)
